histone H2AX kinase activity
Rattus norvegicus, Gene Ontology annotations

Catalysis of the transfer of a phosphate group to a histone variant H2AX.

Identifier: GO:0141003
Parent terms: is a histone kinase activity
Child terms with annotated genes: histone H2AXS139 kinase activity (3); histone H2AXY142 kinase activity (1)
Aspect: molecular function
Evidence codes: IEA electronic annotation; ISO sequence orthology

Genes annotated directly (1):
- Vrk1 (VRK serine/threonine kinase 1): enables, IEA; ISO

Further genes annotated to more specific terms (4):
Atm, Atr, Baz1b, Prkdc
